nuclear stress granule
Caenorhabditis elegans, Gene Ontology annotations

A dense aggregation in the nucleus composed of proteins and RNAs that appear when the cell is under stress.

Identifier: GO:0097165
Parent terms: is a nuclear ribonucleoprotein granule
Aspect: cellular component
Evidence codes: IDA direct assay

Genes annotated directly (1):
- hsf-1 (Heat shock transcription factor hsf-1): located in, IDA PMID:23107491; IDA PMID:25557666
